Set: chmp2b
Species: Homo sapiens
Database: Harmonizome dataset GeneRIF Biological Term Annotations
Description: charged multivesicular body protein 2B. This gene encodes a component of the heteromeric ESCRT-III complex (Endosomal Sorting Complex Required for Transport III) that functions in the recycling or degradation of cell surface receptors. ESCRT-III functions in the concentration and invagination of ubiquitinated endosomal cargos into intralumenal vesicles. The protein encoded by this gene is found as a monomer in the cytosol or as an oligomer in ESCRT-III complexes on endosomal membranes. It is expressed in neurons of all major regions of the brain. Mutations in this gene result in one form of familial frontotemporal lobar degeneration. [provided by RefSeq, Jul 2008] (NCBI Entrez Gene Database, 25978)
Set type: biological term
Association: gene-biological term associations from literature-supported statements describing functions of genes
Measurement: association by literature curation

Genes (7):
CHMP2B, CHMP3, CHMP4A, CHMP4B, CSNK2A1, NEWENTRY, VPS4B
